UDP-glucose:hexose-1-phosphate uridylyltransferase activity
Xenopus tropicalis, Gene Ontology annotations

Catalysis of the reaction: alpha-D-galactose 1-phosphate + UDP-D-glucose = alpha-D-glucose 1-phosphate + UDP-D-galactose.

Identifier: GO:0008108
Parent terms: is a uridylyltransferase activity
Aspect: molecular function
Evidence codes: IEA electronic annotation

Genes annotated directly (1):
- galt (galactose-1-phosphate uridylyltransferase): enables, IEA
